Organism: Homo sapiens
Source: CellMarker 2.0
Tissue: Bone marrow
Condition: normal

Marker genes (2):
- CD14 (CD14 molecule): review (PMID 31402908)
- FCGR3A (Fc gamma receptor IIIa): reported as CD16; review (PMID 31402908)

Cell type: Classical monocyte, Bone marrow
Cell Ontology: CL:0000860
Papers: Tuning the Tumor Myeloid Microenvironment to Fight Cancer. Frontiers in immunology 2019 (PMID 31402908)
